Relations of Homo sapiens STC1 in curated interaction databases, through Pathway Commons

STC1 interacts with MEOX2 (BioGRID) [PMID 32296183]; NOTCH1 (BioGRID) [PMID 29196129]; PAPPA (IntAct) [PMID 26195635].